Mesenchymal Stromal cell:Placenta
Homo sapiens, Enrichr library CellMarker Augmented 2021

Set type: marker genes of a cell type
Resource: http://biocc.hrbmu.edu.cn/CellMarker/

Genes (100):
A2M, ACKR1, ACTA2, ACVRL1, ADAM33, ADCY4, ADGRF5, ADGRL4, AEBP1, APLNR, APOL3, AQP1, ARHGAP31, ARHGEF15, BGN, C1QA, C1QB, C1QC, C1S, CALCRL, CCL14, CD163, CD248, CD34, CD4,
CD93, CDH5, CFH, CLEC14A, CLEC3B, CMKLR1, COL15A1, COL1A2, COL6A3, CSF1R, DCN, DPT, ECSCR, ELN, ENG, ENPP2, ERG, F13A1, FGD5, FGL2, FHL5, FLI1, FLT1, FOLR2, GGT5,
GIMAP4, GIMAP5, GIMAP6, GIMAP8, GJA4, HGF, HLA-DPA1, HLA-DPB1, IFI16, IGFBP7, ISLR, LDB2, LRRC32, LYVE1, MEDAG, MRC1, MS4A4A, MS4A6A, MYCT1, MYH11, NOTCH4, PDGFRA, PDGFRB, PECAM1, PLVAP,
PODN, PRELP, PTGDS, PTPRC, RAMP3, RHOJ, RNASE1, ROBO4, SERPING1, SHE, SIGLEC1, SLAMF8, STAB1, TEK, THY1, TIE1, TLR4, TMEM119, TMEM204, TNS1, UBA7, VCAM1, VSIG4, VWF, ZEB2
